Dyspareunia
Homo sapiens, Enrichr library PheWeb 2019

Set type: genes mapped to variants associated with a trait
Resource: http://pheweb.sph.umich.edu/

Genes (23):
PCDH17 DPP10 TDRP RPS6KA6 RAD51AP2 DIO2 DLG2 SEC63 UBE2G1 ADAD2 SEMA5A CTD-2215E18.1 DNAH9 DLGAP3 ATP6V0E1 HDX LRRC32 ZNF600 PDZD2 EPHA8 AAK1 TMX3 RPL26L1
